Gene set: pancreatic acinar cell
Species: Danio rerio
Database: FishEnrichr library Phenotype GeneRIF
Set type: genes linked to the term through PubMed papers that mention both

Genes (13):
ptf1a, rpl36, bhlha15, jag2b, dnmt1, jag1b, shha, sox9b, nr5a2, cftr, vdra, ihha, met
